Organism: Rattus norvegicus
Source: Rat Genome Database disease ontology annotations
Evidence codes: ISO sequence orthology

Genes annotated directly (2):
- Col1a2 (collagen type I alpha 2 chain): ISO from ClinVar PMID:25741868
- Papss1 (3'-phosphoadenosine 5'-phosphosulfate synthase 1): ISO from ClinVar

Disease: Platybasia
A developmental deformity of the occipital bone and upper end of the cervical spine, in which the latter appears to have pushed the floor of the occipital bone upward. (Dorland, 27th ed)
Identifier: DOID:9001121
Synonyms: Basilar Impression; Basilar Impressions; Platybasias
Parent terms: is a spinal disease; is a bone development disease; is a Craniofacial Abnormalities
